# lung alveolus development

Organism: Homo sapiens
Source: Gene Ontology annotations
Aspect: biological process
Evidence codes: IDA direct assay; IEA electronic annotation; IMP mutant phenotype; ISS sequence or structural similarity

The process whose specific outcome is the progression of the alveolus over time, from its formation to the mature structure. The alveolus is a sac for holding air in the lungs; formed by the terminal dilation of air passageways.

Genes annotated directly (6):
- IGFBP5 (insulin like growth factor binding protein 5): involved in, IEA
- BLOC1S6 (biogenesis of lysosomal organelles complex 1 subunit 6): involved in, IEA
- SFTPD (surfactant protein D): involved in, IMP PMID:9751757
- BMP4 (bone morphogenetic protein 4): acts upstream of or within, IDA PMID:8674409
- STRA6 (signaling receptor and transporter of retinol STRA6): involved in, IMP PMID:17273977
- FBN1 (fibrillin 1): involved in, IEA

Genes annotated directly: involved in, ISS (6):
ATP7A, TCF21, FGFR2, PDGFA, TGFB3, PHF14

Genes annotated directly: involved in, ISS; IEA (4):
PKDCC, ERRFI1, CLDN18, BMPR2

Further genes annotated to more specific terms (1):
FGF10

Identifier: GO:0048286
Synonyms: alveolarization; alveologenesis
Parent terms: is a animal gross anatomical part developmental process; part of lung development
Child terms with annotated genes: lung saccule development (2)
